# misfolded or incompletely synthesized protein catabolic process (GO:0006515)

Organism: Drosophila melanogaster
Source: FlyEnrichr library GO Biological Process 2018
Set type: genes annotated to a Gene Ontology biological process

Genes (11):
CG11999 CG32847 CG5199 CG8141 Der-1 Lon Pngl sordd1 sordd2 TER94 tw
